Organism: Homo sapiens
Source: Harmonizome dataset PID Pathways
Set type: pathway
Association: protein-pathway associations from curated pathways
Measurement: association by literature curation

Genes (69):
ACTA1, AGT, ATF2, ATF3, BAG1, BCL2L11, CBFB, CCL2, CCN1, CCND1, CDK1, CDKN1B, COL1A2, COPS5, CREB1, CRTC1, CSF2, CTNNB1, CXCL8, DMP1, DMTF1, DUSP1, EDN1, EGR1, ELF1,
EP300, ESR1, ETS1, FABP4, FOS, FOSB, FOSL1, FOSL2, GATA2, GJA1, HIF1A, HLA-A, IFNG, IL10, IL2, IL4, IL5, IL6, JUN, JUNB, JUND, MAF, MAFG, MMP1, MMP9,
MT2A, MYB, MYC, NFATC1, NFATC2, NFATC3, NPPA, NR3C1, NTS, PENK, PLAU, PTEN, SP1, TCF7L2, TGFB1, TH, TIMP1, TP53, TRIP6

Set: AP-1 transcription factor network
Link: http://public.ndexbio.org/#/network/3ce2f9c5-6189-11e5-8ac5-06603eb7f303
